Disease: oral cavity cancer
Species: Xenopus tropicalis
Database: Alliance of Genome Resources disease annotations
Description: A gastrointestinal system cancer that is located in the oral cavity.
Identifier: DOID:8618
Synonyms: malignant neoplasm of floor of mouth
Parent terms: is a gastrointestinal system cancer; is a Mouth Neoplasms
Child terms with annotated genes: oral cavity carcinoma in situ (1); oral squamous cell carcinoma (99); lip cancer (1); tongue cancer (42); salivary gland cancer (5)
Evidence codes: IEA electronic annotation

Associated genes (8):
- ada (adenosine deaminase): marker via orthology, IEA based on ADA (Hsa)
- ada.2 (adenosine deaminase, gene 2): marker via orthology, IEA based on ADA (Hsa)
- chrnb4 (cholinergic receptor, nicotinic beta 4): implicated via orthology, IEA based on CHRNB4 (Hsa)
- cyp1a1 (cytochrome P450 family 1 subfamily A member 1): implicated via orthology, IEA based on CYP1A1 (Hsa)
- gstm1 (glutathione S-transferase mu 1): implicated via orthology, IEA based on GSTM1 (Hsa)
- gstt1 (glutathione S-transferase theta 1): implicated via orthology, IEA based on GSTT1 (Hsa)
- sod3 (superoxide dismutase 3): implicated via orthology, IEA based on SOD3 (Hsa)
- sox2 (SRY-box 2): implicated via orthology, IEA based on SOX2 (Hsa)

Further genes annotated to more specific terms (128):
fancm, jund, erbb2, ddr1, gon4l, daxx, h2ax.2, plcg1, fosl1, mhc1-uba13.4, erbb4, slc1a5, clptm1l, agap2, kmt2d, mhc1-uba5, cdkn1a, ttr, gja1, mcph1, ezh2, fosb, rela, fancc, mhc1-uba4,
erbb3, fanci, ctnnd1, bhlhe41, hgf, abl1, fancg, birc5, LOC100490385, naip, adipoq, kdr, fat1, chaf1b, cdh1, nuf2, fosl2, mhc1-uba16.2, fos, calr, uchl1, mhc1-uba16, brinp2, LOC101730710, wnt11,
camk2n1, barhl2, ccr2, flt3, fgfr3, brinp3, h2ac16, fgfr4, gsk3b, bub1b, ddr2, il13ra2, cbx2, axin1, mmp9.2, mhc1-uca, arpc1b, mhc1-uaa, egfr, mthfr, mhc1-uba16.3, fancf, jak3, mhc1-uda, ptpn13,
tnf, naip.2, slc7a11, prdx2, mtus1, LOC100490728, mhc1-uba13, tet2, fancl, slc7a5, mhc1-uba1.2, cav2, aldh1a1, jun, arid2, fubp1, axin2, il6, il1b, mhc1-uba7.6, bcl2, il10, rad21, atm, birc2,
camk2n2, junb, atp6v1c1, gapdh, fancbl, ifng, ptgis, cdc73, mhc1-uba2.2, ccnd1, cdh3, mhc1-uba12, LOC105946938, tert, mhc1-uba6, mhc1-uba13.3, tp53, met, pten, dock6, h2ax, serpine1, cyp24a1, skp2, bcl2l1,
ptgs1, slc3a2, map2k4
